Organism: Homo sapiens
Source: Harmonizome dataset CTD Gene-Chemical Interactions
Set type: chemical
Association: gene-chemical associations by manual literature curation
Measurement: association by literature curation

Genes (16):
- ABCB11 (ATP binding cassette subfamily B member 11)
- CRH (corticotropin releasing hormone)
- CYP2J2 (cytochrome P450 family 2 subfamily J member 2)
- CYP3A4 (cytochrome P450 family 3 subfamily A member 4)
- FCER1A (Fc epsilon receptor Ia)
- HEXB (hexosaminidase subunit beta)
- HRH1 (histamine receptor H1)
- ICAM1 (intercellular adhesion molecule 1)
- IGF1 (insulin like growth factor 1)
- IL1B (interleukin 1 beta)
- KCNH1 (potassium voltage-gated channel subfamily H member 1)
- KCNH2 (potassium voltage-gated channel subfamily H member 2)
- KCNQ2 (potassium voltage-gated channel subfamily Q member 2)
- KCNQ3 (potassium voltage-gated channel subfamily Q member 3)
- MAPT (microtubule associated protein tau)
- VCAM1 (vascular cell adhesion molecule 1)

Set: Astemizole
Link: http://ctdbase.org/detail.go?type=chem&acc=D016589
